# PMC7498599-41467 2020 18508 MOESM11 ESM.xlsx-8cell ZSCAN4-Unnamed 1 ZSCAN4

Organism: Homo sapiens
Source: Enrichr library Rummagene transcription factors
Set type: gene sets mined from supplementary tables of open-access papers
Resource: https://rummagene.com/

Genes (462):
AAK1 LRIG1 ZNF420 SCLY WDR19 GAN GNPAT RAD50 EPHA5 EYA3 FAXC RBM39 FOS GTF2F2 EFCAB12 DPEP1 SNX6 TMEM184B CD99 COCH TFDP3 NPY5R DAP3 WNT1 ERP29
ZNF652 TFPI2 ORMDL1 MON2 LCLAT1 AMD1 STK10 VPREB1 SMURF2 ZNF771 NOL4 CRABP1 ZMAT3 NASP APBA3 SRRM3 SYTL2 HNRNPCL4 DLEU7 TM9SF2 CRISPLD2 STMND1 SLC25A40 AFF3 PYGB
TATDN3 APOM ATG4A PPIL4 GRIA4 FEZ1 EIF4H YIF1B HS3ST5 SURF2 RPS29 GNGT1 NAA16 DENND4C PDE6D CST7 NAB1 FAM228B GSDMD FAN1 VGLL4 CIAO1 ZSWIM8 BTBD10 NTRK2
FAM216A RPL32 RAB43 TM9SF3 PUM2 PCYT2 NTN4 SAMD14 UBE2W CLDN1 CTDSPL SKIC2 BSCL2 NUMBL FAT4 CCDC102A NSL1 HCFC2 PRSS3 DRD1 SLC12A5 NEURL4 PLD5 CDC42SE1 ATF6B
PLEKHH2 TFDP1 DEGS1 MEN1 NPNT RASGEF1B CIC CYP2U1 MAX ESYT3 RARG ZBTB11 NR3C1 MIOS KCNH5 RAB8A HNRNPL SPTAN1 MFSD2A G3BP2 PIH1D2 PAN3 AFF2 FAHD2A GRAMD1A
MRTFB FAU PIK3R4 CEP120 DDX46 STRN B4GALNT4 PRR12 CLHC1 TACC1 NR4A3 SIAH1 TMEM209 TINAGL1 AMH SLC36A4 KIAA1958 ERICH4 ANGPTL1 BAG6 RAB1A MOB1B MUTYH SATB2 NLE1
MEDAG PIK3R5 NIPAL1 KIF15 XRCC6 XRCC1 ZNF827 FBXO30 FAM234A RBPMS2 OLIG2 LIN37 SMDT1 NIPAL2 DTWD1 LAMB1 LYRM2 PRSS3P2 XKR8 RPL21 NR2F1 OSTM1 JMJD6 EHF ASIC1
TSPAN33 PRDM6 ATP8A2 RPL35A KCTD11 JMJD7 CD200R1 PHTF1 GABPA NEUROD4 TMEM131 THBD LLGL1 MBD3 CLIC4 GALNS SLC35A3 MC4R SYT7 SNRPD2 HROB TMEM116 PINLYP PAQR9 RASGRF2
MMP16 METAP2 ATP10A MLLT11 PMS1 DEPDC1B ACTR5 XRCC3 TAC3 HNRNPCL2 TMCC3 CD244 HNRNPC TRAPPC2L MLLT1 OBI1 STC2 ACHE ILDR1 COPS8 SEMA3C SAP25 VPS35L TCAIM CFAP54
LAT2 NFATC3 ITGAV ERCC5 PRSS2 CCN1 IDH2 GPN3 R3HCC1L GPR155 FAHD2B IGDCC4 ROPN1L MPHOSPH6 METTL26 PSMD5 NAP1L5 CBLB HNRNPCL1 SLC38A4 UBE2O CAB39L ATAD2 MTFMT PRSS1
DMXL2 TFAP4 COX7A2L MEIS1 PRRT4 SLC37A3 KPNA3 DESI1 SOX5 SRRM4 VPS54 PGM2L1 ELF4 HTR4 GFOD1 FOXS1 DDRGK1 SLC67A2 RPS27A METTL23 RNPEP DYRK1A NUP43 DRC9 CTIF
TNPO1 TMEM127 PRRC2C PIK3C2A PCK2 HS6ST3 FCHSD2 KLHL1 TIGD2 HMGA2 SURF1 NDUFA1 GPC2 SLC34A2 CAPZA2 CISD1 RNF113A NEK5 ATAD1 FAM171B PROS1 ARHGAP12 RBL1 POU4F2 EPHA3
NFRKB SLC4A7 LENG9 OXCT1 PKDCC CCDC120 FKBP1C TUBB2A THAP11 STOX2 IGF1R EXOC3 CRYM MTMR2 SSR2 REEP1 KIF16B QPCTL EIF1B B4GAT1 WIPI2 SLC10A7 PRKAR2A NKAPD1 CERS6
QKI PLEKHA5 ZNF451 SOX4 MAPK6 TSPAN2 TTC5 TRIM10 GJA3 LRIT2 KIAA1143 NCOA6 FKBP1A AGR2 LIPG TBC1D8 USP15 LHX9 ST6GAL1 PIM2 MAMLD1 RCOR2 EN2 SCGN TBC1D15
PPP2R5E PEX11B TTC27 CCNT2 CCDC136 EHBP1L1 NPVF CELF6 COX18 GALNT17 EGFLAM ZFAND1 RNF4 MCRIP2 BCL11B BLTP3B NOVA1 CPEB2 CORO1C KLF3 IQGAP3 MGAT3 MTSS1 SOX11 ST14
NTRK3 TMEM106B CD200R1L DAAM2 EMC7 KIT PPP1CC NFKB2 STX17 TRIM28 MKNK2 TTK MOCS1 CNOT2 LEF1 CAMSAP1 P4HA2 KMT2C STON2 MRPL54 CACNA1H MTO1 PLCG1 ERF GLO1
SMIM17 RPS14 FGFR4 POF1B ATP5PF TRIB1 CABS1 PABPC4L IPMK FSIP1 SMIM19 TBX20 BCORL1 CCDC88B HMBS KRTCAP3 DBF4 ATP8B2 AFF1 CMSS1 SS18L2 APBB2 MYO10 VAT1L SLC30A10
PTX3 DDX10 PPM1L ACTN4 SPATA6L SPACA1 ZFYVE21 DNA2 NPPC HNRNPUL1 PDE4A POFUT4 CC2D1B LPCAT2 AP5Z1 TMEM248 TTC9 PNMA8A SLC35D1 PCMT1 MRPL49 NELFE PFN4 SPRED1 SPATA7
PDS5A C2CD2 PHF14 TET3 OSBPL10 P2RY1 PUSL1 SPICE1 CNTN2 MRPS6 ZMYND11 PAPOLA

Study: PMC7498599
